Organism: Gallus gallus
Source: Gene Ontology annotations
Aspect: biological process
Evidence codes: IBA biological aspect of ancestor; IEA electronic annotation

Genes annotated directly (1):
- DENND10 (DENN domain containing 10): involved in, IBA

Genes annotated directly: involved in, IEA (5):
- MAP2K1 (mitogen-activated protein kinase kinase 1)
- DNAJC13 (DnaJ heat shock protein family (Hsp40) member C13)
- MAP2K2 (mitogen-activated protein kinase kinase 2)
- SRC (SRC proto-oncogene, non-receptor tyrosine kinase)
- CHMP3 (charged multivesicular body protein 3)

Further genes annotated to more specific terms (8):
DAB2, EZR, MSN, NF2, NF2L, PTPN23, RAB21, RDX

GO term: regulation of early endosome to late endosome transport
Any process that modulates the frequency, rate or extent of early endosome to late endosome transport.
Identifier: GO:2000641
Parent terms: is a regulation of intracellular transport; is a regulation of vesicle-mediated transport
Regulates: regulates early endosome to late endosome transport
Child terms with annotated genes: positive regulation of early endosome to late endosome transport (8)
